Structure: trunk nerve
Species: Mus musculus
Database: Alliance of Genome Resources curated wild-type expression
Identifier: EMAPA:37264
Parent terms: is a nerve; part of trunk
Aspect: anatomical structure

Genes expressed here (1):
- Ntrk1 (neurotrophic tyrosine kinase, receptor, type 1): (TS19, immunohistochemistry) PMID:8764654
